Organism: Homo sapiens
Source: ChEA3 tissue library, prostate
Content: genes co-expressed with the factor in samples of this tissue

Co-expressed genes (300):
ZNF586, ZNF841, ZNF587B, ZNF814, SHPRH, ZNF493, ZNF587, ARID1B, RP11-124L9.2, ZNF562, GK5, INO80D, RP11-1023L17.1, ZNF483, MPDZ, SMAD2, NPIPB4, BLTP1, SBF2, TNRC6B, PHC3, CCDC125, TET2, ZNF808, CFLAR,
TVP23C, NKTR, REV3L, HOOK3, ZNF445, SMG1P1, ZNF891, ZNF280D, TAB3, ZNF708, BMS1P1, MBD5, MLYCD, LONP2, ATXN3, ZNF621, ZNF345, CARINH, AP000347.2, ANKRD36, LRCH3, LRRC37A3, SMG1, FAM241A, ZNF875,
CPLANE1, ZNF431, SMG1P7, ZNF549, RP11-274B21.1, AC073333.1, UTRN, ZNF141, WDFY3, GCC2, BAZ2B, RGPD5, GOLGB1, PLEKHA5, NOTCH2NLA, CFAP44, B4GALNT2, RP11-188C12.2, ZFP14, ZNF160, N4BP2L2, MDM4, UBN2, RBM47, ERVW-1,
ZNF333, RGPD6, CA5B, WTIP, MPV17L, SPDYE5, MYO9A, ZNF470, ZNF552, ACOT11, ZNF264, LRP2BP, ABCA5, DPY19L3, ZNF440, FGF13, INTS6, PAPPA, GPATCH2L, RP11-9J18.1, ZNF721, NOPCHAP1, ENOSF1, GUSBP2, CSPG4P12,
CHD6, ARL17B, TEX9, ZNF606, WDR27, ALMS1, AKR1B15, RORA, SPDYE16, DDX17, CFAP70, ZKSCAN1, CDKL5, ZNF528, AC006116.20, SLC25A27, ZNF506, RGPD8, TTC3, POLR2J3, AC009060.1, RP11-226E21.4, SMARCA2, SECISBP2, FBXL20,
ZNF154, PLA2R1, HELB, ZNF224, ALG11, KMT2C, HLA-L, POLR1HASP, PLEKHM3, RP11-10O17.1, TAF1, LPP, FSIP2, RP11-437B10.1, ZBTB20, AL136097.1, BIRC6, CATSPER2, KLRD1, TAOK1, UNC80, ZNF548, POU5F2, ATM, ZNF507,
BRWD1, DMD, DPY19L2P2, TIGD1, SPDYE15, HLA-DQA1, ZNF577, HERC1, AAK1, ADGRV1, GRK3, RPAP2, CC2D2A, AHI1, ZNF33A, ZNF462, SPDYE1, MRTFB, ATP9B, KANSL1L, SMG1P3, USF3, REL, USP49, CCSER1,
CECR7, STAG3, ZNF780B, DIP2C-AS1, RP11-174O3.3, AGO3, ZNF529, AFF1, GTF2IRD2, ZNF277, AL023806.1, PIGL, ZNF559-ZNF177, GTF2IP7, SLC27A5, ZNF776, ABCA9, CTD-2245F17.3, AMN1, AC092881.1, ZNF331, ZNF765, ZSCAN30, RP11-33B1.1, ZNF667,
ATXN1, NBPF9, CRYBG3, CNKSR3, AC024560.3, KYNU, C2CD3, ACSM2A, ZNF407, TSHZ2, C12orf76, FRK, MED28, SORBS2, ZNF519, LRRTM2, SETBP1, AASS, GOLGA2P5, FARP1, CENPC, PBOV1, CEP43, RP11-308D16.2, GARNL3,
USP34, MON2, RALGAPA1, CLN5, ZMAT1, KANSL1, ZNF773, UNC5C, GOLGA8N, SLC22A5, NEDD4, HMBOX1, SPDYE2, ZNF793, ABI2, EFHC1, NPHP3, TMEM212, ZNF611, ARHGEF38, ALPK1, PFN1P2, CHD2, TTBK2, ZNF91,
GARRE1, ZNF782, IRGQ, ATAD2B, CAPS2, WHAMMP3, NBEA, MAGI2, ARIH1, PARD3B, ARMCX4, BRAF, TIAM2, KMT2A, ZNF26, MAGI1, APOL4, EXOSC6, MIPOL1, ZBTB37, ABCA6, ASH1L, TCAF2, CYB5R4, RASGEF1B,
BLOC1S6, TSSC2, ZNF790, L3MBTL1, RBM12B, RP11-1264N5.1, ANKRD44, LONRF2, ZNF354B, TPH2, VPS13C, MAPKAPK5, MYORG, ATXN7, CHD9, ELF2, ZNF737, RP11-252A24.2, ICA1L, CLASP2, FAM221A, KALRN, UTY, OLA1P3, TMEM45A

Transcription factor: ZNF417 (zinc finger protein 417)
